Organism: Saccharomyces cerevisiae S288C
Source: Saccharomyces Genome Database phenotype annotations

Genes whose perturbation gives this phenotype (3):
- SWI4 (SBF complex DNA-binding subunit SWI4): unspecified, homozygous diploid, smooth colony morphology PMID:6436497
- SWI1 (Swi1p): unspecified, homozygous diploid, smooth colony morphology PMID:6436497
- DIG1 (Dig1p): overexpression, classical genetics, DIG1 overexpression suppresses a colony morphology phenotype due to extra chromosome copy number PMID:23812752

Phenotype: colony appearance: normal
The appearance of colonies of cells growing on a solid substrate.
